Phenotype: small floor plate
Species: Mus musculus
Database: Mouse Genome Informatics, Mammalian Phenotype annotations of single-gene genotypes
Description: reduced size of the specialized glial structure (non-neuronal cells) situated at the ventral midline of the embryonic neural tube; this structure spans the anteroposterior axis from the midbrain to the tail regions, separating the left and right basal plates of the developing neural tube, and serves as an organizer to ventralize tissues in the embryo as well as to guide neuronal positioning and differentiation along the dorsoventral axis of the neural tube
Identifier: MP:0000927
Synonyms: decreased floor plate size; reduced floor plate size; small floorplate
Parent terms: is a abnormal floor plate morphology

Genes whose perturbation gives this phenotype (3):
- Rfx4 (regulatory factor X, 4 (influences HLA class II expression)): Rfx4<m269Asp>/Rfx4<m269Asp> PMID:19887680
- Intu (inturned planar cell polarity protein): Intu<tm1.2Aliu>/Intu<tm1.2Aliu> PMID:20067783
- Fuz (fuzzy planar cell polarity protein): Fuz<Gt(AN0439)Wtsi>/Fuz<Gt(AN0439)Wtsi> PMID:19877275
